# carnitine 3-dehydrogenase activity

Organism: Pseudomonas aeruginosa PAO1
Source: Gene Ontology annotations
Aspect: molecular function
Evidence codes: EXP inferred from experiment; IEA electronic annotation

Catalysis of the reaction: carnitine + NAD+ = 3-dehydrocarnitine + H+ + NADH.

Genes annotated directly (1):
- cdhA (3-hydroxybutyryl-CoA dehydrogenase): enables, EXP PMID:24240508; EXP PMID:4302217; IEA

Identifier: GO:0047728
Parent terms: is a oxidoreductase activity, acting on the CH-OH group of donors, NAD or NADP as acceptor
